Set: H3K4me3_skeletal muscle cell_hg19_2
Species: Homo sapiens
Database: Harmonizome dataset ENCODE Histone Modification Site Profiles
Set type: histone modification site profile
Association: gene-histone modification site profile associations by modification of histone near gene in cell line
Measurement: histone DNA-binding by ChIP-seq

Genes (2162):
AMDHD1, CABP1, C16orf86, BMP2K, ALDH1A2, CCDC126, CDO1, CDH24, ARF5, ASF1B, ASNSD1, RTRAF, IRX2-DT, ODAD1, CACHD1, ATL1, ABCA1, CDK5RAP3, ABCF3, APOOL, ANKRD35, ASXL3, CCDC163, LINC03042, CACYBP,
ARF1, AXDND1, AGTPBP1, AP3S1, AHCYL1, CCDC157, ARHGAP4, AHNAK2, HAPSTR1, C21orf58, CCS, TMEM121B, AGRN, AMOTL2, ACSL4, ALKBH4, ANKK1, AIP, CCDC15, AAGAB, CIMIP5, B3GNT9, WASHC3, CD276, C9orf163,
BCL2L10, CFAP206, C4orf36, CACNB3, BCAS4, BCDIN3D, CASKIN2, ADAMTSL5, NKAPD1, AARS1, CDKN3, ATG14, ATP10A, C17orf100, ARK2N, BAD, TIMM29, CACNG4, C5orf22, CALD1, ANKRD20A11P, C8orf34, ATP10D, BCS1L, CD34,
ARL10, AGTR1, AHSA1, CAPG, CD160, CELF2, CEBPG, ADAM33, CFAP418, ATXN7L3, QTGAL, BTG4, ACOX3, XTBD1, RTL10, ACTR6, BAZ1A, ABCC1, APBB2, CD1D, PEAK3, BIK, ADGRG6, FAAP24, BHLHA9,
CDKN1B, BAZ2B, BOLA3-DT, CABP7, ALDH7A1, C9orf40, ATP5MF-PTCD1, CCDC142, ANAPC11, CCBE1, BSPRY, RMP64, ATP5ME, ADRA1B, CCDC80, ACBD6, ADCY2, CD46, ARL8B, CAGE1, ASB7, ALKBH5, C4orf46, CD14, CDC6,
ARL6IP4, AHI1, PGGHG, AXL, ARFGAP1, ARHGAP18, ASB13, BDKRB1, ARHGEF6, ATOH7, CAPZA1, ARAP3, CDPF1, ANKRD50, ART3, CARM1, BTBD10, BRCA1, DRC2, ARSA, BASP1, BRAT1, ATP5F1D, GET3, CDKN2D,
CCSER2, ADCY6, ABCE1, ADGRL2, ANAPC7, KYAT1, LINC02909, BUB1, BTC, CAMSAP1, ARAF, CCT6B, ADK, CAMK1D, CAPZA2, ABCG2, ANGPTL1, ATG101, C19orf25, CA12, BCL2L2, ARHGAP29, ATXN3, C12orf43, ATP11B,
ARMCX4, CCDC97, CADM2, C1orf74, FAM241B, ANKRD29, BCL9, ABCB7, CDK2AP2, ODR4, CD74, ATF6B, CCNJ, CDK5RAP2, ARPC5L, HDIP1, BCL2L11, ANAPC5, INTS15, APBB1, ABCA5, AUP1, AP3D1, BBS2, CCDC39,
BBS12, BTBD2, B4GALT4, C1GALT1, ALS2, C12orf57, YJU2B, VSIR, CCT4, ANKRD31, AP1AR, ANKH, BANP, CCDC136, CDHR2, C21orf91, C11orf87, BLOC1S1-RDH5, ATP5IF1, CBFA2T2, RAB5IF, CEBPB, BTBD3, AGBL3, STMP1,
ATE1, CDH2, ADGRB3, CACNA2D3, AHNAK, AGMAT, BIRC3, ANKRD30BL, BTN3A3, AQR, BLOC1S3, S1PR3, BDP1, CAPS2, CALHM2, ARL5A, BTN3A2, AP3M2, CCSER1, CDCA5, AK4, ACSL3, CCDC43, CENPE, BLOC1S6,
C1orf52, CADM1, SHLD1, CDC27, AEN, ADNP2, C5orf34, CARD19, ARHGEF3, ARL5B, ANKLE1, CABCOCO1, BCKDHA, CCDC92, ATXN10, CA5BP1, BHMT2, ALDH9A1, ANKRD9, B4GALT6, C19orf53, AGPAT5, CDKN2A-AS1, ASAH1, BTRC,
ANXA4, ANKRD16, ART5, BRIX1, ASB9, C2CD5, ABHD14A-ACY1, ACTR3B, ADGRL1, C5orf24, CDH7, CLMB, AGTRAP, CBLN2, ADAMTS17, CCDC138, NOCT, ARHGDIB, ARPC4-TTLL3, ASPHD2, HDHD5-AS1, CDHR1, CD72, CDK13, CDCA4,
CATSPERG, CADM4, ARRDC1-AS1, BRAF, CDC20B, ARRB2, AMDHD2, MACIR, SPMIP5, AAK1, BAALC-AS2, VMA22, ANKRD13A, LINC02872, CCDC159, CAHM, CALR3, ARID3C, CALM3, ACBD3, BAHCC1, BMS1P1, C18orf32, AURKAIP1, BEST4,
AGGF1, APOL6, CAPRIN2, BMP7, ATAD3B, AKT1S1, ADAMTSL1, ARL15, C1RL, ATAD5, ATG4D, ATP5PF, ADORA2B, ARRDC4, BPHL, CDKL5, ALX1, ZNF22-AS1, BHLHA15, NDUFAF8, BMAL2, ALAS1, CCDC144CP, AGFG2, ATP2A2,
ABAT, CDC7, AHSA2P, PVALEF, ANKRD26, ATP6V1C2, DMAC2, CALCOCO1, ATP8A2, SHFL, ATP5PD, B4GALT1, ARHGAP31, B3GAT1, CAMK2D, AHCTF1, ASPSCR1, C22orf15, C1QBP, ACTN2, ARL2BP, ARHGAP10, AKR7A3, AREL1, ALKBH3,
ARMH1, ARRDC3, TRMO, CAST, CBR4, MTNAP1, PALM2AKAP2, B3GNT8, BRPF3, BEND4, AMN, ASCL1, ANKRD49, ATAD3A, ATG10, C12orf75, C2orf68, ASXL1, ABHD3, ATP1A1, MIR1915HG, CCDC66, CDH15, CFAP298, AXIN2,
CATSPERD, ARHGEF18, CACNA1D, ATP1B2, BSG, ARSK, C22orf39, ALG12, ACTR2, CCT6A, AP3M1, DEPP1, ARPC5, ADAMTSL3, POLR1G, ATXN7L3B, C6orf118, ANP32E, CCNT2, AGBL2, ARHGAP26, AASDHPPT, ADAMTS15, CASP7, CA3,
AGPAT3, ARL4A, AP1B1, AGO4, CDC25B, RBIS, ATXN2, RIMOC1, C8orf44-SGK3, ATF3, ARHGAP11A, ARMC9, PAK6-AS1, C12orf42, ASB1, CATSPERE, AZIN1, ADGRF3, ACOT11, ARL1, BAG1, ATP5MC1, CCDC90B, ATXN7, BZW1,
CDK2, CCDC180, BBC3, ABT1, BRK1, ARIH1, ARHGAP5, A4GALT, ARL6IP1, B3GNT1, BRPF1, ACOT9, CANX, CAMK2N2, BRSK1, CCNDBP1, B4GALNT3, ARCN1, KICS2, ANO2, CD58, AKR1E2, CACNA1B, AMZ2P1, CCDC85A,
ABI2, ATXN7L1, AP4S1, ACSS3, ADGRV1, TOP6BL, CBLB, CFAP210, ANKRD24, BTBD19, SLF1, AREG, AMER1, BORCS7-ASMT, ATAD2B, CAV2, ATRX, ACO1, MAPDA, ARHGEF17, B3GALNT1, ADM5, ADCY8, ATP1B1, CCDC14,
CDH18, C1R, KCNJ5-AS1, LINC02693, CFAP276, CBLN1, CASP4, BACE2, CCDC89, CCDC167, CCT7, C2CD3, CDC42EP2, CDRT15P3, CELF1, FAAP20, ASTN2, WDCP, ADAMTS9, C7orf57, BLZF1, ANKS3, CDK11B, AKT1, AGA,
BCL2L13, ALG8, FIMP1, CD59, BPNT1, AKTIP, BRINP2, CDC37, ADAMTS16, C2CD4B, BEX2, MICOS13, ATF1, CFAP90, CABIN1, CENPBD1P, AFF4, ABHD14A, CDK4, AMIGO3, CDIP1, BMPR2, ARSB, CDC16, CFAP20DC,
ARHGAP42, ADO, CDKL4, CASKIN1, CCDC140, AP4M1, ATP6AP2, CARF, GRK2, ALCAM, ARMH3, CCDC177, ASTE1, BCHE, PEX39, ATG2A, AQP11, CALCOCO2, ARMC10, CDKN2AIP, BRINP1, CCDC7, ABCB8, C6orf120, C22orf23,
CARD10, CCDC51, CCDC152, CDH9, CENPS-CORT, TMEM250, RNF32-DT, CAPZB, CCDC88A, AQP5, CDC25A, ADAM32, B4GALNT2, FSAF1, CCR10, ARHGAP24, ARID2, PRMT2IP, BET1L, SVBP, AKIP1, ADAM22, AZIN2, ATMIN, CDH8,
CBX2, BTF3, ARPC3, ADAMTS7, CENATAC, ADCY9, ARFGAP3, B4GALT2, FAAP100, BRIP1, ARRDC1, ALPK1, CCNI, BCL3, BABAM1, BMP2, CDH13, ARFGEF3, ADAMTSL4, ADCY4, AFF1, ATP7B, AVL9, ACSL1, ACOT12,
ABHD2, APC, ARPP19, APBB3, ANK1, ARHGEF1, BOD1, ABI3BP, C2CD2L, AK3, ATP6V1E1, ACSM3, C11orf65, LIAT1, CFAP299, AKR1B15, CCDC186, CASP6, ARHGEF11, APOL1, ALG5, ADAMTS8, CD200, CDK12, ANKRD19P,
CAB39, BHLHE40, ABHD14B, BMS1, BCL2L1, APRT, BCO1, ASCC3, CCNYL1, CDKAL1, AIMP2, CBS, ANKMY2, BNIP3, ACTR5, CCDC83, C16orf95, BTBD9, ATG16L2, CDK11A, APOBEC3B, C17orf107, CACUL1, ACRBP, B2M,
BBS10, C19orf47, APEX1, BSND, C17orf58, ARPIN-AP3S2, BRI3, CABLES2, ARHGAP33, ADAMTS4, B4GALT7, AP2A1, BANK1, CDKN1A, ABTB3, APLP2, AMOTL1, ADIPOR2, BCL2A1, CACNG6, ADISSP, C5orf52, ATP1B3, BIRC2, ABHD17B,
AP1S2, CBX8, CD47, BMP8B, BMAL1, ALOX5, B3GALT4, CENPS, C9orf50, BEND3, CAD, ATP5MF, CASP8AP2, BOK, ADNP, AKAP10, ACAP2, KNL1, ARID3A, BAG3, ATP2A3, FAM241A, ALOX12, ASPHD1, CDK10,
BDKRB2, ATXN1L, ATG7, ATP6V1H, APOO, ARAP2, ACADS, C1orf56, CRMA, CHLSN, ADHFE1, DNAAF19, CCNJL, AGPS, ARMC8, TEDC1, ATP6V0D1, ARID3B, AMIGO2, C2orf69, ATXN1, CCDC77, BFAR, C1orf54, ABCC13,
ADAP2, BCAP31, ABHD6, CCDC102B, ANK2, BTG3, BRWD1, ALK, CDK15, CABLES1, ZNG1C, AIFM3, C1orf159, ZFTA, ALDH3A2, ABCD1, ALX4, CARNS1, BCAN, CALB2, BKGD, APOBEC3C, BBS4, ACAT1, GPAT4,
ANXA6, ADI1, AQP3, AKAIN1, CDCA3, CCNC, BEX1, CCDC28A, BDH2, ACYP2, ARHGAP21, CCDC178, AGAP1, AVPI1, ANKRD18A, ANOS1, C8orf82, CCDC82, ALDH18A1, CDK16, CCDC32, BMF, ACSF3, CBX3P2, ACP6,
ARHGEF25, ANP32B, B9D1, CDK5RAP1, BAK1, ANKRD34B, BAZ1B, CSTPP1, ANAPC10, RLIG1, ARHGEF26, C1orf198, ATG13, ANXA2, ANO3, ARMCX5, ATN1, CCNG1, TSLIG2, COXFA4L3, CAPN1, APC2, ASAP2, YWHAH-AS1, ATP5MC3,
AMER3, ATG12, CDC42BPB, AK5, ANKDD1A, CAMKK1, ARMC2, ANGEL1, ARRB1, ATP5MC2, CCNI2, B3GALT6, ASRGL1, ABCA7, ARSI, ARHGEF9, ADGRE2, BHLHE22, AP2B1, BMS1P4, CDC23, CCDC68, CCND2, NOPCHAP1, ATP6V0B,
ANKS6, CALY, ABHD4, CCNL1, C19orf12, ARID1A, ATG4A, ADCK2, CDK17, ACOX2, ASCL2, ADRA2C, ANK3, BCOR, ATL2, ABCB6, ANP32A, FIRRM, C3orf38, C12orf71, CDH11, AZI2, C1orf35, APH1B, DNAAF8,
CCDC74A, BNC1, ARL5C, AIDA, C6orf141, CDK1, CDK5R2, ANGPT2, AHSP, ADCY5, ALDH6A1, ACVRL1, TRIR, B4GALNT4, CBX3, BEND6, ARNT2, ARPC1A, C11orf58, BOLA3, B9D2, ANGPTL2, BACH2, ACSF2, ABCC4,
AGFG1, CALR, C1S, CCDC184, APOL2, AP2A2, ATP6V0A2, CCT2, ANXA5, BTN1A1, C1QTNF4, ABCA2, CD302, CDK6, AOX1, C2orf76, ACADVL, C10orf67, C3orf36, BUB1B, ARID5A, BIN3, C1orf94, CBFB, BCO2,
ARAP1, BCL2, CDH6, ARL6IP5, ARFGEF1, CCT3, BCL2L12, CADM3, ARFRP1, BOD1L1, BTN3A1, CADPS2, ARHGAP19, ALYREF, ARPIN, CDC42BPG, CDV3, ANAPC13, PGCKA1, CC2D1B, ABHD17A, APBA1, ABHD18, ARHGAP22, AMIGO1,
ATP2B4, ARMC5, BACC1, AMD1, CACNA1H, ADAM9, ADGRB2, ARIH2, ARHGAP20, AOPEP, ABCC6P1, ALOXE3, ATP8A1, BCL6B, BBS5, CDKN2C, BOK-AS1, APOLD1, AKT2, ADAMTS2, ATG2B, CD2BP2, ALOX15B, CCNA1, CDH12,
AKR1A1, ATP5PO, BTF3L4, ATRNL1, BECN1, ATAD1, ARL14EP, AHCY, ABCC5, BOLL, ADGRG2, BUD13, BCRP3, APEX2, APPBP2, CCDC93, CDCA2, C16orf46, BAP1, AMFR, DMAC2L, CDC42EP1, ANAPC4, ANKHD1, ANKRD11,
DNAI7, ABCA3, B3GNT2, CDC42, ODAD3, FAM174C, LMTK1, PAXX, CCND1, BANF1, ATP6V0A1, ACOT4, CCDC50, BROX, ANKRD36B, ALKBH8, SLIRP-OT1, ACTA2, CEP15, BIRC5, ALG1, CAMK1, ALDH1A3, BICD2, ANKRD54,
ANAPC15, CAND2, ARHGEF39, ADGRE5, ARFIP1, CCDC134, BBOF1, BBS9, C2CD4A, SPMIP4, AP1G2, CA13, BICDL1, BDNF-AS, BORCS6, ANGPTL4, CCZ1, ASPM, ANO5, ANKRD42, CCNO, ACAA2, UQCC6, CEBPA, AGL,
CCDC160, ARL16, ASB6, ADAMTS9-AS2, ARMCX3, AKAP13, BRI3BP, ABHD17C, B3GNT5, APEH, CDK19, AADAT, AS3MT, MISO1, CCDC22, HPF1, CCDC102A, ACOT7, CALCB, ARMCX1, AKAP12, CA2, ARC, TMEM266, ARGLU1,
ALG14, ZNG1A, CBX7, ADPGK, BICC1, CCDC61, ABLIM3, AJUBA, CCDC24, CAMKV, ANKRD26P3, LINC02897, ATF7IP, CPLANE1, C1GALT1C1, AJAP1, CCDC59, ARIH2OS, ATP9B, ANKRD52, ACAD11, ALDH16A1, MOSMO, C11orf91, APLN,
CDH3, ASF1A, AVPR1A, AR, ALG6, CDKL3, CCT6A2P, ANKEF1, PCOTH, BOC, BTN2A2, LY6S-AS1, ILRUN, ACAT2, CASC3, ATXN7L2, CDK2AP1, ADRB2, GON7, ASS1, ACAA1, ADAMTS14, CDKN2B, ADAM11, ATL3,
CCDC106, C11orf68, AMOT, C1orf21, ADM, APAF1, RMC1, CACNG2, CD9, ADD2, C12orf60, ACTR3, DGLUCY, ACTL10, CBX1, VPS50, ARSD, AKAP9, CD55, BBIP1, ADGRL4, PHAF1, PIERCE1, C6orf89, CARS1,
C2orf72, CACNB1, BAIAP2, TCIM, ADGB, AUH, AP3S2, CCDC9, ADCK5, CCDC149, ARMC3, CARNMT1, CAMLG, CAPN7, CCDC88C, ATF6, ARL13B, CCNE1, AK9, LINC02908, ACP2, BLVRB, AK8, ARG2, CEMP1,
ALAD, ADAM10, ACADM, ATP6V1A, CA9, BLM, ADRM1, ARL2-SNX15, BCAR3, CCT8, CD248, CIMIP2C, BNC2, ARL9, ACAP3, REX1BD, ACOT8, ARID4B, CCDC18, CCDC28B, C2orf42, ACTN1, CD8A, APOM, CCDC86,
CDC45, ARHGAP1, ABLIM2, ABRACL, AARSD1, AHDC1, ARHGAP12, ATP6V1F, CD274, INTS13, C20orf96, ACOT2, VXN, C14orf119, ADAMTS10, ANKRA2, FERRY3, ANKS1B, ACP1, ANKRD36, ATOH8, AFTPH, CELSR2, BRME1, ARL6IP6,
VPS35L, ANTXR2, BRD3, ACIN1, CAMKK2, AMZ2, CENPA, MCUB, CCDC25, CA5B, ANAPC2, C10orf95, CCDC13, CDC73, CHCT1, ABHD12, ATP8B1, BIN1, ABCD3, ARF3, ANKRD20A4P, CAV1, C6orf62, ACE, CYBC1,
C1D, ABHD11, GATD3, ANKZF1, BTBD7, ACTB, ALDOA, AP4E1, CASD1, ARSJ, CCZ1B, C11orf24, ACTG1, SPOUT1, ASH1L, C20orf144, C2CD2, BGN, ATP13A1, CYREN, ADSL, BST1, ARNT, CELF5, ASAP1,
AFF2, BLMH, ABTB2, CCNL2, BMI1, ADA, BAG5, CC2D2A, SGF29, CBLN3, CBARP, CDC26, C5orf63, BMP3, CCDC6, ASCC2, CDCA7L, BRMS1L, CDNF, EPOP, ATP7A, DEMA1, CCDC34, ANGPTL5, BMPER,
CCNK, ANKRD36BP2, AHCYL2, ASTN1, CCDC78, CAP1, BTG2, CDC42EP4, ANKRD18B, CFAP410, CAMK2B, CCDC146, BCCIP, AMPD2, ABCA11P, CCDC47, ADORA2A-AS1, BIRC6, APBA3, ANKRD17, ANKRD40, ALDH4A1, ACTN4, CDC40, CCNE2,
AK7, AGPAT1, CASP2, BCL2L2-PABPN1, CFAP263, AMER2, BAHD1, BMERB1, CD38, AP1S3, CCNA2, ABHD5, C11orf52, CCDC124, ARF6, BEX5, ACY1, AP2M1, ARHGEF12, B3GLCT, ARHGAP44, CC2D1A, CCDC174, ANKHD1-EIF4EBP3, FNDC11,
CFAP184, CDC34, ZNG1E, ATG3, ANXA7, ACTR1A, ANO10, AMPD3, BCAM, CCDC171, ALG13, ADAMTS5, CDK7, ARHGEF2, ACBD4, ATP1A1-AS1, BORA, ARHGEF40, CDH10, ADCK1, CACNA2D2, CARINH, APOE, CCDC169, BAIAP2L1,
ABHD8, ATP6AP1, CDC42EP5, BID, C1QTNF2, BZW2, CCDC137, C11ORF48, AUNIP, ACSS2, AFMID, BNIP2, AP4B1, C1QL3, ACVR2B, CCDC122, C11orf96, ADARB1, CD82, ARMC7, TLE5, ATP8B3, BCL11B, CDS1, AP3B2,
ERG28, AJM1, EMSY, AANAT, ABCB4, ASB3, NICOL1, ECRG4, ACAN, APOC1, ADRA1D, ACTR3C, AGAP3, ODAD2, ATG4B, ARHGEF26-AS1, AKAP8, C18orf54, EPCIP-AS1, C9orf43, ATP5F1C, ADRB1, CALM1, CCT5, C15orf61,
CCDC87, CAPN5, ARID4A, CEBPZ, CACNG8, CDK8, CFAP119, B3GNT7, CAPN10, CABYR, BPTF, ANKRD6, ACTR8, KYAT3, AKR1C1, ABCC3, DIPK2A, AAMP, AKR1B1, CDC5L, C2CD4C, ANKRD1, BCL9L, ATOH1, ANKRD33,
ADAMTS19, BET1, B3GALNT2, BCAT1, C9orf72, AGK, ACD, COQ8A, JHY, CCDC117, AK1, ANKRD28, ANKS1A, APIP, BRF1, BCLAF1, ABHD13, CDK18, CAPN15, CDR2L, BDNF, CDC42BPA, ANKRD37, ANKRD27, INSYN1,
ATP2A1, ANKRD10, HROB, NAXE, ADAMTS6, BARX2, AGPAT4, BUD31, BMP8A, ADRA2B, C7orf25, ARHGAP6, BLCAP, BPGM, BACE1, CAMSAP2, ATP5PB, ATPAF2, CCDC127, AP3B1, ANAPC16, ALKBH1, ARTN, ABCC10, BCAR1,
ASXL2, ADORA1, ABCF2, CCDC144BP, BRWD1-AS1, BEND5, SPINDOC, ALG11, APLF, CCDC81, MTRFR, BOLA1, AURKA, ANKRD53, BFSP1, ACSL6, CBL, LINC02875, AIRIM, C1orf220, CCDC110, CCL2, BRINP3, AMN1, MTRES1,
CALU, ANKRD20A5P, AIG1, BTBD6, C3orf80, B3GAT2, BLOC1S4, AFG3L2, BCL11A, CDC20, ADAT2, ALMS1, ARPP21, CCDC3, CASK, METTL26, ARHGAP17, ADAR, RPP38-DT, ASB8, ABCG4, BEAN1, ANKRD46, ATM, ARMCX6,
ARL8A, CDC42SE2, ALG10B, ARHGEF7, CDYL2, AP5S1, BMP1, CCAR2, FAM120A2P, AVPR1B, CDC25C, SNHG28, ALG10, BOP1, ANO8, IHO1, QNG1, ATP5F1A, C1orf50, CCSAP, ANXA2R, ADCY1, BAALC, MRNIP, ANKRD63,
ACCS, BHLHE41, CDT1, ALDH3B1, CATSPERT, ASH2L, CCDC38, CECR7, CCDC69, AIRE, AGBL5, ARL4C, BRF2, APTX, CAPNS1, ANKMY1, AIMP1, CCNT1, ACVR1B, ACTN3, BCKDHB, CCDC170, CELSR3, ANKRD12, C10orf88,
ADAMTS1, ATP1A2, ATP9A, CDC14B, COQ8B, C17orf75, ATP12A, CCDC150, BRD7, ACBD7, B3GNT4, CCDC112, POPDC1, CD63, CAMSAP3, ABCA17P, AIF1L, ARL3, BSCL2, TMEM132E-DT, BRAP, ACTR1B, B3GALT2, CCDC62, ACER3,
ATP6V1G2, CCKBR, C18ORF21, ADAM12, CDK5R1, AKAP1, ADAM15, ATAD2, AGO1, NAXD, C1QTNF1, ANKRD13B, MIR646HG, BTBD1, BEX4, CBX4, CADPS, ADGRD2, ARHGAP11B, CENPC, CC2D2B, CZIB, CASC15, CD109, ABHD1,
ATP2B2, ANKIB1, ANKRD18DP, STUM, CBX6, AGAP11, CCNH, BNIP3L, CDKL2, C19orf48P, ADM2, ALDH1L1, ATP6V1G1, BCR, ARHGDIA, CELF4, CAMTA2, CDKN2A, CCM2, ABI1, CAMK2N1, CD83, ACTR10, ASAH2B, ALKBH6,
CCDC57, ARHGEF10L, ARHGEF10, ARVCF, CD44, ADAM19, C9orf78, BCL6, CCDC71, AP1S1, CARD16, TWNK, BLVRA, ADAMTS12, CDIN1, IFTAP, AP1M1, ALDOC, ASIC4, BIVM, ABTB1, CDIPT, BABAM2, CAB39L, BICD1,
ACLY, AFAP1L2, CAMKMT, TRAPPC14, AMACR, C8G, ATP5F1E, CBY1, C22orf46P, ACAD10, CFAP161, ADRA1A, CACFD1, AATF, AAMDC, SNHG32, B4GALT5, BLOC1S2, GOLM2, CAMK2G, CDKN2B-AS1, APPL2, CCDC148, ADAM23, ANKAR,
ADRA2A, ARMCX5-GPRASP2, ATG9A, BEGAIN, CDC14A, ALG2, CCDC175, DORIP1, LTAP1, ARHGEF16, C15orf40, ATP8B2, ANXA11, CALM2, SPRING1, BUB3, ACTMAP, API5, ANKLE2, C10orf53, B3GALT5-AS1, CCDC9B, CARD6, ALKBH7, ACVR2A,
ARFIP2, AFAP1L1, CDKN1C, ADSS1, AKIRIN2, BARX1, C14orf132, ANKRD45, BTAF1, CCT6A3P, ADCY3, ADD3, AK2, CAMTA1, BLOC1S5-TXNDC5, ACAD9, CAT, CD320, CARD8, C1QL4, ALG3, AARD, ACHE, C5orf15, CD164,
AARS2, ANO6, AMMECR1L, ANKRD33B, BTG1, A2M, CRYBG1, ATRIP, ANXA1, ANKRD44, BRMS1, CCNB2, ASAP3, ACYP1, CASP9, TMEM268, ATRN, ATF2, MIX23, BCAS3, C1RL-AS1, AKAP8L, CBR3, C14orf93, ANXA3,
CDH4, CAND1, ARPC4, COA8, SAMTOR, C19orf44, SPACA9, ADIRF, CCDC85C, ACBD5, C1orf174, C4orf33, ACOT13, ANTXR1, AGBL4, ABCB9, BRICD5, BYSL, AEBP1, CEMIP, CELF6, ADPRS, AIFM2, B3GAT3, ATP13A2,
C1orf122, ATP1A3, ATF7IP2, ATG5, MYG1, APOA1, APMAP, C9orf85, ATP6V0C, BCL7B, CAPRIN1, CDKL1, CCDC121, ARHGDIG, BMPR1A, AP5Z1, BAMBI, ABHD12B, AGPAT2, ASL, CCDC40, HIKESHI, CALCA, ARHGAP19-SLIT1, ACSS1,
INAVA, DCPH1, BTD, GPAT3, ACACA, ALPL, DEUP1, ANKRD39, CA11, BRD1, CARS2, AEBP2, AKR7A2, ASNS, ARFGEF2, ATP6V1D, APCDD1, ALDH2, AKIRIN1, BATF3, ADPRH, CD151, ABCB10, BSN, GRK3,
ADAMTS3, CACNA1E, ATP5MG, BCL10, ADGRA3, C8orf76, ALDH1L2, CAPN2, CDK9, C1orf115, CDADC1, ATF5, DNAAF9, BLOC1S5, C8orf33, ATP6V0E1, CDAN1, CACNA1C, CBR1, CCDC71L, MAIP1, CCNF, BCL7C, ATP5MJ, CASS4,
CARHSP1, ARFGAP2, ANLN, CIMIP6, ACVR1C, CASC2, C6orf52, BAG2, ATG4C, CACNB2, ARHGEF28, CAAP1, ADIPOR1, CCP110, CENPB, ARHGAP40, ANKRD13C, CFAP300, ASB5, TMEM267, C3orf52, CDCP1, ATP6V1C1, ABHD15, ATP5F1B,
RUSF1, AUTS2, BAIAP3, ACVR1, HOATZ, ACTC1, ALKBH2, BRD9, B4GALNT1, C3orf70, CENPF, ADGRA2, BRD8, ARPC2, GPRASP3, CDK5, CACNA2D1, BCAS2, AGO3, C11orf71, APPL1, AGMO, CCNB1, BMPR1B, CDC42EP3,
BSDC1, ATP6V1B2, BMP6, BAG4, ANKRD34A, FMC1, ACTA1, APOBEC3F, ATP6V0E2, ASGR1, ARMCX2, BBLN, C19orf73, ATP11A, C3orf18, C1QTNF6, BCAP29, NCBP3, ACO2, CDC123, ABCD4, BCAT2, C1QL2, CAV3, BTBD8,
ALDH1B1, CD81, CDC42SE1, AURKB, BSN-DT, C19orf38, CCL20, ACTL6A, ABCD2, BARD1, CD2AP, APLP1, BARHL1, AAAS, ADAT3, BAZ2A, C14orf39, CDC37L1, ALS2CL, C1orf216, BCL7A, ATIC, CACNA1G, CCDC74B, CA7,
CCND3, PRXL2C, BRSK2, ATP6V0CP3, RIOX1, CD99L2, APP, C6orf132, CELSR1, CACNB4, ADPRM, TEDC2, CALCRL, CBLL1, ANAPC1, ARMC1, SMIM29, AXIN1, CA8, ARMC6, ZNG1B, ARID1B, ABHD10, CBX5, CDR2,
ARHGEF37, ALDH5A1, ADAMTS20, ARPC1B, ARHGAP23, ADH5, ALG9, CCDC107, AIFM1, ADAM17, ANG, ABL1, AKAP11, AGO2, BTN2A1, ATR, ADD1, ACTRT3, CACTIN-AS1, ACADSB, BBS7, C8orf44, ALPK3, BLOC1S1, APOBEC3G,
ADSS2, AASDH, ANKRD13D, CFAP77, CFAP65, ATOX1, BNIP1, CCDC181, AACS, C2orf15, ABI3, CCDC12, CAP2, MEIOC, AKAP7, CFAP68, ASPH, LINC02913, ACAD8, CD24, BBS1, APH1A, CEBPD, CD40, C3orf62,
AP5M1, CLBA1, CDON, ANPEP, AMPH, AHR, CDCA7, ARRDC2, C8orf58, ATPAF1, ATF4, AVEN, ADAP1, BRCA2, AKAP5, ASIC1, AASS, CASP3, CCNG2, AFAP1, DOCK8-AS1, CFAP97D1, AP2S1, ACER2, BARHL2,
B4GALT3, CACNA1A, CACTIN, ASB16-AS1, BRCC3, ARL4D, ADAT1, CCPG1, ANGEL2, CDK20, CDS2, CCDC63, ATRAID, YJU2, ABL2, CEND1, SELENOH, CATSPER2P1, AAR2, BTN2A3P, CANT1, ARV1, CCAR1, AP1G1, CCNB1IP1,
C12orf56, CASZ1, ARF4, ASCC1, CCDC85B, C1QL1, CDA, ARL6, AKR1B10, ACADL, CCDC8, POPDC1-AS1, APCDD1L, C8orf48, ARID5B, CCDC42, ARHGAP5-AS1, CAMK4, C1orf53, BAX, ARMH4, BBX, BORCS7, CD68, AFG3L1P,
ATF7, ATXN2L, CCDC169-SOHLH2, ARL2, ACOX1, ACKR3, CDCA8, ANGPT1, ANKFY1, BRWD3, ATG16L1, BCKDK
